Acrospiroma
Homo sapiens, DisGeNET, all sources

UMLS: C2718092
Class: Neoplastic Process

Score below 0.1, mostly text-mined (12):
- MAML2 (mastermind like transcriptional coactivator 2)
- CRTC1 (CREB regulated transcription coactivator 1)
- CRTC3 (CREB regulated transcription coactivator 3)
- CEACAM5 (CEA cell adhesion molecule 5)
- EGFR (epidermal growth factor receptor)
- EWSR1 (EWS RNA binding protein 1)
- KIT (KIT proto-oncogene, receptor tyrosine kinase)
- MME (membrane metalloendopeptidase)
- POU5F1 (POU class 5 homeobox 1)
- VIM (vimentin)
- PAX8 (paired box 8)
- NAPSA (napsin A aspartic peptidase)
